GO term: platelet-derived growth factor alpha-receptor activity
Species: Macaca mulatta
Database: Gene Ontology annotations
Description: Combining with platelet-derived growth factor isoform PDGF-AA, PDGF-BB or PDGF-AB to initiate a change in cell activity.
Identifier: GO:0005018
Synonyms: alphaPDGF receptor activity; PDGF alpha-receptor activity
Parent terms: is a platelet-derived growth factor receptor activity
Aspect: molecular function
Evidence codes: IEA electronic annotation

Genes annotated directly (1):
- PDGFRA (platelet derived growth factor receptor alpha): enables, IEA
